Sandhoff disease
Homo sapiens, Enrichr library Rare Diseases GeneRIF ARCHS4 Predictions

Set type: genes associated with a disease
Resource: https://www.ncbi.nlm.nih.gov/gene/about-generif

Genes (200):
ABCD1 ABHD12 ABR ACP2 ACP5 ADA2 ADAP2 AGAP3 AMPD3 APLP2 APOE ARAP1 ARHGAP31 ARHGEF11 ARL8A ASAH1 ATP6AP1 ATP6V0C ATP6V0D1 ATP6V1B2 BCL3 C1QA C1QC C3AR1 C5AR1
CAPG CCR1 CCR5 CCRL2 CD14 CD163 CD4 CD63 CD68 CD81 CD84 CEBPB CHMP4B CLCN7 CMKLR1 CREG1 CSF1R CST3 CTSA CTSB CTSD CTSH CTSL CTSS CTSZ
CXCL16 CYBB CYFIP1 CYP1B1 CYP27A1 DAGLA DNAJB2 DNAJC5 DPP7 DRAM1 EHD1 EMILIN2 ENG EPB41L3 FAM20C FCER1G FCGRT FNIP2 FOLR2 FPR3 FTH1 FTL FUCA1 GAA GAS7
GM2A GNAI2 GNS GPNMB GPR84 GRINA GRN HCK HEXB HK3 HMOX1 ICAM1 IFI30 IFNGR2 IGF2R IL13RA1 KCNJ5-AS1 KCNK13 KIAA0930 LACC1 LAMP1 LGMN LHFPL2 LILRB2 LILRB4
LILRB5 LIPA LRP1 LY96 MAN2B1 MAPKAPK2 METRNL MGAT1 MINK1 MMP14 MMP19 MMP9 MS4A4A MS4A7 MSC MSR1 MVP MYO9B NAGLU NCF2 NINJ1 NPC2 NPL NR1H3 NUCB1
OGFR OSCAR PDXK PFKFB3 PI4K2A PIK3R5 PILRA PIP5K1C PKD2L1 PLA2G7 PLAUR PLD3 PLEKHM2 PLEKHO2 PLXND1 PNPLA6 PSAP RAB20 RAB5C RAB7B RAPGEF1 RASSF4 RGL1 RNASE1 RP11-295K3.1
SCARB2 SCPEP1 SDF4 SEMA6B SIGLEC1 SIGLEC9 SIRPA SLAMF8 SLC15A3 SLC26A11 SLC36A1 SLC37A2 SLC43A2 SLC49A3 SLCO2B1 SPHK1 SPSB1 SQOR SQSTM1 SRC SRXN1 STAB1 TBC1D2 TFE3 TGOLN2
TIMP2 TLR4 TMBIM1 TMEM127 TMEM51 TNFRSF14 TNFRSF1B TNFSF13 TNIP1 TNS3 TOLLIP TOM1 TPCN1 TPP1 TREM2 TRPM2 TSPAN4 TTYH3 TYMP TYROBP UNC93B1 USF2 VAC14 VSIG4 WBP2
